Organism: Drosophila melanogaster
Source: Alliance of Genome Resources curated wild-type expression

Genes expressed here (14):
- Act88F (Actin 88F): (adult stage A3, in situ reporter) PMID:17112319; (adult stage A2, in situ reporter) PMID:17112319; 1 more
- bs (blistered): (pupal stage, in situ reporter) PMID:9310323; (pupal stage, in situ reporter) PMID:9056776; 1 more
- dlg1 (discs large 1): (pupal stage, immunohistochemistry) PMID:17888420
- dpp (decapentaplegic): (pupal stage P6, in situ reporter) PMID:16423512
- E(spl)malpha-BFM (Enhancer of split malpha, Bearded family member): (third instar larval stage, RNA in situ) PMID:10072784
- Lpt (Lost PHDs of trr): (pupal stage, immunohistochemistry) PMID:23707261
- mew (multiple edematous wings): (pupal stage P6, immunohistochemistry) PMID:20017203
- mirr (mirror): (larval stage, in situ reporter) PMID:11880345
- mys (myospheroid): (pupal stage, immunohistochemistry) PMID:17888420; (adult stage, immunohistochemistry) PMID:20017203
- nmo (nemo): (pupal stage P6, RNA in situ) PMID:11231065
- shg (shotgun): (pupal stage P6, immunohistochemistry) PMID:17888420
- sog (short gastrulation): (pupal stage P5(ii), RNA in situ) PMID:9012523; (pupal stage P6, RNA in situ) PMID:9012523; 1 more
- tx (taxi): (pupal stage P7, RNA in situ) PMID:21215259; (pupal stage P7, immunohistochemistry) PMID:21215259; 3 more
- vn (vein): (pupal stage, RNA in situ) PMID:8806825

Further genes annotated to more specific terms (1):
- vg (vestigial)

Structure: wing cell
A region of wing cuticle interposed between wing veins.
Identifier: FBbt:00004769
Parent terms: is a portion of tissue; part of wing blade
Child terms with annotated genes: marginal wing cell (1)
